# threonyl-tRNA aminoacylation

Organism: Dictyostelium discoideum
Source: Gene Ontology annotations
Aspect: biological process
Evidence codes: IBA biological aspect of ancestor; IEA electronic annotation

The process of coupling threonine to threonyl-tRNA, catalyzed by threonyl-tRNA synthetase. The threonyl-tRNA synthetase is a class-II synthetase. The activated amino acid is transferred to the 3'-OH group of a threonine-accetping tRNA.

Genes annotated directly (2):
- thrS1 (threonine-tRNA ligase): involved in, IEA; IBA
- thrS2 (threonine-tRNA ligase): involved in, IEA; IBA

Identifier: GO:0006435
Parent terms: is a tRNA aminoacylation for protein translation
